Kidney_CT1_Medullary Fibroblast
Homo sapiens, Harmonizome dataset HuBMAP ASCT+B Augmented with RNA-seq Coexpression

Set type: cell type
Association: gene-cell type associations from curated genetic association studies
Measurement: association by various assays and literature curation

Genes (7):
CLMP, COL4A1, DCN, KCNK2, NCAM1, SYT1, TNC
